# potassium channel activity

Organism: Aspergillus nidulans FGSC A4
Source: Gene Ontology annotations
Aspect: molecular function
Evidence codes: IEA electronic annotation

Enables the energy-independent facilitated diffusion of a potassium ion through a transmembrane aqueous pore or channel.

Genes annotated directly (1):
- yvc1 (protein yvc1): enables, IEA

Identifier: GO:0005267
Parent terms: is a monoatomic cation channel activity; is a potassium ion transmembrane transporter activity
